N-acetylglucosaminyldiphosphodolichol N-acetylglucosaminyltransferase activity
Danio rerio, Gene Ontology annotations

Catalysis of the reaction: UDP-N-acetyl-D-glucosamine + N-acetyl-D-glucosaminyl-diphosphodolichol = UDP + N,N''-diacetylchitobiosyldiphosphodolichol.

Identifier: GO:0004577
Parent terms: is a acetylglucosaminyltransferase activity
Aspect: molecular function
Evidence codes: IEA electronic annotation

Genes annotated directly (2):
- alg13 (ALG13 UDP-N-acetylglucosaminyltransferase subunit): enables, IEA
- zgc:92907 (zgc:92907): enables, IEA
